PMC9169495-cd-21-0813 Supplementary Methods And Figures suppst1-st10.docx-11-ALK ALK
Homo sapiens, Enrichr library Rummagene kinases

Study: PMC9169495
Set type: gene sets mined from supplementary tables of open-access papers
Resource: https://rummagene.com/

Genes (32):
ATM, BCL2, BRD4, CASP8, CD70, CDKN1A, CREBBP, CXCR4, EGFR, ERG, FAS, FGF6, FOXL2, GNAS, ID3, IRS2, KEAP1, MAF, MDM4, MPL, NKX2-1, NTRK2, PBRM1, PIK3CB, PRDM1,
RAD21, RB1, SDHB, SMARCB1, STAG2, TIPARP, VHL
